EMILIN3 (Homo sapiens): relations recorded in MSigDB transcription factor motif sets

EMILIN3 has its expression controlled by MTF1; PITX2; POU2F1; POU3F2; REPIN1; TCF3; TFAP4.